GO term: pyridoxine transport
Species: Homo sapiens
Database: Gene Ontology annotations
Description: The directed movement of pyridoxine into, out of or within a cell, or between cells, by means of some agent such as a transporter or pore. Pyridoxine, 2-methyl-3-hydroxy-4,5-bis(hydroxymethyl)pyridine, is one of the vitamin B6 compounds. Pyridoxal, pyridoxamine and pyridoxine are collectively known as vitamin B6, and are efficiently converted to the biologically active form of vitamin B6, pyridoxal phosphate.
Identifier: GO:0031923
Parent terms: is a organic hydroxy compound transport; is a vitamin B6 transport
Aspect: biological process
Evidence codes: IDA direct assay; IEA electronic annotation; IMP mutant phenotype

Genes annotated directly (3):
- SLC19A3 (solute carrier family 19 member 3): involved in, IDA PMID:33008889; IDA PMID:35512554; IMP PMID:35724964; IDA PMID:36456177
- SLC49A4 (solute carrier family 49 member 4): involved in, IDA PMID:36456177
- SLC19A2 (solute carrier family 19 member 2): involved in, IDA PMID:33008889; IDA PMID:35512554; IEA
